GO term: peptidyl-arginine modification
Species: Mus musculus
Database: Gene Ontology annotations
Description: The modification of peptidyl-arginine.
Identifier: GO:0018195
Parent terms: is a protein modification process
Child terms with annotated genes: peptidyl-arginine methylation (8)
Aspect: biological process
Evidence codes: ISO sequence orthology

Genes annotated directly (1):
- Prmt3 (protein arginine N-methyltransferase 3): involved in, ISO

Further genes annotated to more specific terms (7):
Icmt Ndufaf7 Prdm1 Prmt1 Prmt5 Prmt7 Prmt8
